Organism: Homo sapiens
Source: Enrichr library lncHUB lncRNA Co-Expression
Set type: genes whose expression correlates most with the named gene across public RNA-seq samples
Resource: https://amp.pharm.mssm.edu/lnchub/

Genes (100):
TMEM271, MRPL27, CATSPER4, ERBB2, CYLC2, PPP1R9B, GOLGA6B, DEFB118, DKKL1, FAM221B, TNFAIP1, OR4K2, DEFB105A, CST8, SEC16A, MBTD1, SPRED2, ALDH3B2, PSMD3, SEC14L3, GJD4, CRX, OR5AP2, GOLGA6C, GOLGA6A,
SLC35G4, GOLGA8F, OR5W2, RBM4, SPDYC, VMA12, ODF4, PGAP3, H3C10, TBX10, TRAF4, ASB18, RANBP9, PHB1, KDM2A, FAM222B, OR2B3, ATXN7L3B, SSH2, SLC12A2, XYLT2, TEX54, PSMD5, GLT6D1, NTMT2,
SOX11, LRRC59, PROP1, OR9Q1, TMEM225, DEPDC4, ERAL1, SHOX, ORMDL3, NUFIP2, OR10K1, PRLH, OR6S1, ZNF652, NXPH1, CHRNG, SPOP, SLC19A4P, TRIM75, SLC35B1, PLEKHF2, NFILZ, SLC35G3, SCARB2, GOLGA6D,
EME1, TAAR5, TOP6BL, LYPD4, DAOA, OR1G1, OR5A1, CBLL2, HOXC11, RBM14-RBM4, GOLGA8G, TAOK1, KMT5B, SUPT6H, MYOG, NLK, IL2RB, RHOT1, KAT7, PCDHB1, SPATA3, SLC35G5, ACVR2A, CHRND, PRSS37

Gene list: LINC02075
